Organism: Homo sapiens
Source: miEAA, GO Annotations mature

microRNAs (2):
hsa-miR-1-3p, hsa-miR-495-3p

microRNA set: negative regulation of endothelial cell differentiation (GO:0045602)
